# cell-cell signaling via exosome

Organism: Drosophila melanogaster
Source: Gene Ontology annotations
Aspect: biological process
Evidence codes: IDA direct assay

Cell-cell signaling in which the ligand is carried between cells by an exosome.

Genes annotated directly (3):
- Ptp10D (Protein tyrosine phosphatase 10D): involved in, IDA PMID:37326306
- Arc1 (Activity-regulated cytoskeleton associated protein 1): involved in, IDA PMID:37326306
- sas (stranded at second): involved in, IDA PMID:37326306

Further genes annotated to more specific terms (1):
- wls (wntless)

Identifier: GO:0099156
Synonyms: exosome mediated
Parent terms: is a cell-cell signaling
Child terms with annotated genes: trans-synaptic signaling via exosome (1)
